Organism: Mus musculus
Source: Gene Ontology annotations
Aspect: molecular function
Evidence codes: IBA biological aspect of ancestor

Genes annotated directly (1):
- Gclm: enables, IBA

GO term: glutamate-cysteine ligase regulator activity
Binds to and modulates the activity of glutamate-cysteine ligase.
Identifier: GO:1990609
Parent terms: is a ligase regulator activity
